TMCC2 (Homo sapiens): relations recorded in curated interaction databases

TMCC2 interacts with ACTA2 (BioGRID) [PMID 33961781]; ACTB (IntAct/BioGRID) [PMID 28514442, 33961781]; ACTBL2 (IntAct/BioGRID) [PMID 28514442, 33961781]; ACTC1 (BioGRID) [PMID 33961781]; ADRB2 (IntAct/BioGRID) [PMID 28298427]; AKT1 (BioGRID) [PMID 26871637]; AMOTL2 (IntAct/BioGRID) [PMID 25416956]; APOE (IntAct) [PMID 21593558]; APP (BioGRID) [PMID 21832049]; CCDC33 (BioGRID) [PMID 25416956]; CDR2 (IntAct/BioGRID) [PMID 25416956]; CFAP206 (IntAct/BioGRID) [PMID 25416956]; CMTR1 (IntAct/BioGRID) [PMID 28514442, 33961781]; CORO1A (IntAct/BioGRID) [PMID 28514442, 33961781]; DIP2A (IntAct/BioGRID) [PMID 25416956]; DPY30 (IntAct/BioGRID) [PMID 25416956]; EIF4E2 (IntAct/BioGRID) [PMID 25416956]; FAM161A (IntAct/BioGRID) [PMID 25416956]; FAM74A4 (IntAct/BioGRID) [PMID 25416956]; FAM74A6 (IntAct) [PMID 25416956]; FAM90A1 (IntAct/BioGRID) [PMID 25416956]; FBF1 (IntAct/BioGRID) [PMID 25416956]; FBLIM1 (IntAct/BioGRID) [PMID 28514442, 33961781]; FKBP10 (IntAct/BioGRID) [PMID 28514442, 33961781]; HGS (BioGRID) [PMID 19019082].
TMCC2 interacts with HNRNPLL (IntAct/BioGRID) [PMID 26871637, 28514442, 33961781]; HSPD1 (IntAct/BioGRID) [PMID 25416956, 25910212]; IQUB (IntAct/BioGRID) [PMID 25416956, 31515488]; KAT5 (IntAct/BioGRID) [PMID 25416956]; KXD1 (BioGRID) [PMID 33961781]; MARK2 (IntAct/BioGRID) [PMID 28514442, 33961781]; MARK3 (IntAct/BioGRID) [PMID 28514442, 33961781]; PPIA (BioGRID) [PMID 25678563]; PRPF31 (IntAct/BioGRID) [PMID 25416956, 25910212]; PTOV1 (IntAct) [PMID 16169070]; RHOXF2 (IntAct/BioGRID) [PMID 25416956]; RPS4Y1 (BioGRID) [PMID 33961781]; SMO (IntAct/BioGRID) [PMID 28298427]; TEX28 (IntAct/BioGRID) [PMID 28514442, 33961781]; TEX28P1 (IntAct/BioGRID) [PMID 28514442, 33961781]; TEX28P2 (IntAct/BioGRID) [PMID 28514442, 33961781]; TLE5 (IntAct/BioGRID) [PMID 25416956]; TOP3B (BioGRID) [PMID 35748872]; UBA1 (IntAct) [PMID 16169070]; UHRF1 (IntAct/BioGRID) [PMID 28514442, 33961781]; WT1-AS (IntAct/BioGRID) [PMID 25416956]; ZNF250 (IntAct/BioGRID) [PMID 25416956]; ZNF417 (IntAct/BioGRID) [PMID 25416956]; ZNF581 (IntAct/BioGRID) [PMID 25416956, 31515488]; ZNF587 (IntAct/BioGRID) [PMID 25416956].
TMCC2 interacts with ZNF688 (BioGRID) [PMID 26871637]; ZNF785 (BioGRID) [PMID 26871637].